# RP11-383C5.7

Organism: Homo sapiens
Source: miEAA, NPInter mature

microRNAs (3):
- hsa-miR-338-3p
- hsa-miR-485-3p
- hsa-miR-6884-5p
